Relations of Homo sapiens OTOA in curated interaction databases, through Pathway Commons

OTOA interacts with AURKB (BioGRID) [PMID 31586073]; BTNL2 (BioGRID) [PMID 33961781]; GALNT1 (BioGRID) [PMID 33961781]; HSPA5 (BioGRID) [PMID 33961781]; HTATIP2 (BioGRID) [PMID 33961781]; KIF14 (BioGRID) [PMID 31586073]; KIF20A (BioGRID) [PMID 31586073]; KIF23 (BioGRID) [PMID 31586073]; PPM1M (BioGRID) [PMID 33961781]; PRC1 (BioGRID) [PMID 31586073]; PRKN (BioGRID) [PMID 35256949]; SLC27A2 (BioGRID) [PMID 33961781]; TEDC1 (BioGRID) [PMID 33961781].